# folate reductase activity

Organism: Rattus norvegicus
Source: Gene Ontology annotations
Aspect: molecular function
Evidence codes: ISO sequence orthology

Catalysis of the reaction: 7,8-dihydrofolate + NADP+ = folate + NADPH + H+.

Genes annotated directly (1):
- Dhfr (dihydrofolate reductase): enables, ISO

Identifier: GO:0033560
Parent terms: is a oxidoreductase activity, acting on the CH-NH group of donors, NAD or NADP as acceptor
